Organism: Mus musculus
Source: miEAA, miRWalk Pathways mature

microRNAs (63):
mmu-let-7b-5p, mmu-let-7c-5p, mmu-miR-122-5p, mmu-miR-124-3p, mmu-mir-132, mmu-miR-132-3p, mmu-miR-133a-3p, mmu-miR-133a-5p, mmu-miR-136-5p, mmu-miR-140-5p, mmu-miR-145a-5p, mmu-miR-148a-3p, mmu-miR-148b-3p, mmu-miR-149-5p, mmu-miR-152-3p, mmu-miR-155-5p, mmu-miR-15a-5p, mmu-miR-16-5p, mmu-miR-17-5p, mmu-miR-181a-5p, mmu-miR-184-3p, mmu-miR-18a-5p, mmu-miR-190a-5p, mmu-miR-194-5p, mmu-miR-195a-5p,
mmu-miR-19b-3p, mmu-miR-200a-3p, mmu-miR-210-3p, mmu-miR-219a-5p, mmu-miR-223-3p, mmu-miR-23b-3p, mmu-miR-24-3p, mmu-miR-26a-5p, mmu-miR-26b-5p, mmu-miR-27b-3p, mmu-miR-290a-3p, mmu-miR-291a-3p, mmu-miR-292a-3p, mmu-miR-293-3p, mmu-miR-294-3p, mmu-miR-295-3p, mmu-miR-297a-5p, mmu-miR-29b-3p, mmu-miR-301b-3p, mmu-miR-30e-5p, mmu-miR-31-5p, mmu-miR-324-3p, mmu-miR-335-5p, mmu-miR-340-5p, mmu-miR-34b-5p,
mmu-miR-362-5p, mmu-miR-425-5p, mmu-miR-449a-5p, mmu-miR-451a, mmu-miR-455-3p, mmu-miR-503-5p, mmu-miR-511-3p, mmu-miR-541-5p, mmu-miR-709, mmu-miR-758-3p, mmu-miR-7b-5p, mmu-miR-9-5p, mmu-mir-98

microRNA set: mmu04310 Wnt signaling pathway
